cyclic nucleotide binding
Homo sapiens, Harmonizome dataset GO Molecular Function Annotations 2015

Interacting selectively and non-covalently with a cyclic nucleotide, a nucleotide in which the phosphate group is in diester linkage to two positions on the sugar residue. (Gene Ontology, GO_0030551)

Link: http://amigo.geneontology.org/amigo/term/GO:0030551
Set type: molecular function

Genes (38):
CNBD2 CNGA1 CNGA2 CNGA3 CNGA4 CNGB1 CNGB3 CNP FKBP1B HCN1 HCN2 HCN3 HCN4 KCNH1 PDE10A PDE11A PDE1A PDE2A PDE3A PDE4A PDE4B PDE4D PDE5A PDE6C PDE6G
PDE6H POPDC1 POPDC2 PRKAR1A PRKAR1B PRKAR2A PRKAR2B PRKG1 PRKG2 RAPGEF2 RAPGEF3 RAPGEF4 STING1
